Organism: Homo sapiens
Source: Harmonizome dataset GeneRIF Biological Term Annotations
Set type: biological term
Association: gene-biological term associations from literature-supported statements describing functions of genes
Measurement: association by literature curation

Genes (54):
CDK2, CEACAM1, LIMS1, NELFE, WT1, NFKB1, PPARG, KRIT1, TRIM5, SIGMAR1, APC2, NME2, LPP, EGFR, SLC9A8, SOD1, CA2, TOP2A, CDK9, SLC9A7, GLS, BDKRB2, CCNE1, CCNA2, ADD1,
TTR, SLC9A9, YBX1, VSX2, CCM2, WIPF1, STARD3NL, SLC9A6, DICER1, IKBKG, CCNT1, MUC1, APOBEC3G, POLDIP2, APP, APOB, TRA2B, NELFA, NELFB, STARD3, TOP2B, NELFCD, ERGIC2, BAAT, TRIP6,
ACLY, CAP1, CFL1, PLTP

Set: shuttle
